PRKD3 (protein kinase D3)
Homo sapiens, KEA3, ARCHS4.coexp library

Content: genes co-expressed with the kinase across public RNA-seq samples

Co-expressed genes (300):
HSPD1, USP34, CKAP5, RBM12, STT3B, STIL, ICE1, TSPY10, LIMD1, IGLV2-14, PLEKHA8, TRAM2, FEM1B, KRTAP19-1, SUPT16H, MED13, DPY19L1, TRIO, USP1, SUZ12, PTPRG, ECT2, RYK, CEP192, RIC1,
SMC1A, ATP11C, LBR, KIF14, ADCK2, ROCK2, TRRAP, CBX3, CCDC14, TFAM, DCT, TSPY8, GNG12, CTNNB1, TPR, ANLN, LARS1, RCC2, SLC38A2, WDFY1, CER1, TNPO1, ITGB7, CEP55, SRSF1,
MKLN1, GPR143, ANAPC1, ZFP91, SMC2, CHSY1, PTAR1, SMG1, TSPY1, NUP50, ASCC3, IGLL5, TGFBR1, PTPN11, CAND1, DTL, RPL4, PAICS, RIF1, CEP350, MFSD12, RASSF8, OPA1, IGLC2, WDR3,
MEOX2, LARP1, XPO4, EEF1A1, BTN2A2, SERBP1, DDX21, INCENP, KPNA4, DIS3, TSPY3, KIF11, QSER1, DESI2, SLC24A5, BUB1, SLC16A6, NDC1, IGHE, CLPTM1L, MLANA, TBC1D16, HNRNPA2B1, SFPQ, SWAP70,
KIRREL1, SSR3, UTP20, MAN2A1, COL5A2, HSP90B1, PPP1CC, KPNB1, GPRC5D, DNAJC13, ATP11B, CYTH3, TPP2, TEAD1, RHOBTB3, IL6ST, CCT5, NAV2, SLC45A2, RNF169, NOTCH2, SACS, BACE2, URB1, CNOT1,
BRAF, SEPTIN2, XRCC5, MSH6, FOXM1, NAP1L1, STRN, FANCI, IGLC1, BPNT2, TYRP1, BIRC6, PMEL, MAGEA1, NUP160, HEATR1, KCTD20, UBE3C, BZW1, AGPS, SF3B1, SEL1L, GPATCH2L, RBM26, DDX3X,
IGLV2-8, SELENOI, EIF3A, WAPL, CLTC, WDR26, LRPPRC, UHMK1, CAPRIN1, HMCN1, POLR1A, SPRED1, ARHGAP11A, IGF2BP3, ZBTB38, LARP4, ZC3H11A, NIN, PUM2, NCAPG2, IPO7, NPM1, RRP1B, RAB38, U2SURP,
RBBP4, ELK4, CHML, MDN1, BLTP2, PPP1R15B, CSE1L, MIB1, EML4, ARFGEF2, PPP4R2, ABCE1, AHCTF1, SYNCRIP, MREG, USP24, DHX9, TSPY4, WWC2, NCAPD2, IPO5, ASPM, TSPY9, MED14, ATL3,
TOPBP1, FMN1, SPCS3, PPP6R3, QPCT, MYSM1, ETV5, MTPN, ACTR2, DNAJC10, FARP2, SNX25, HAUS6, XPO1, CDV3, GNB4, KIF23, TASOR2, CLIC4, AMOTL1, NUP153, PIK3C2A, ECPAS, PSME4, ADAM10,
TRPM1, EPRS1, POLQ, TXNDC5, IQGAP1, ITGA9, CANX, TM9SF3, UBA2, CABLES1, HOXD12, MITF, ATP8B2, CDK2, G3BP2, SP1, UBR5, ZMYM4, UGGT1, PTPN14, NUFIP2, SLFN13, PDS5A, ZFYVE16, BMI1,
BUB1B, CALU, KTN1, GXYLT1, ETF1, GCN1, XPOT, SLC1A4, RANBP2, LAMC1, PARP1, MOB1A, BIRC7, SMC4, EIF2S3, PURB, EXO1, FERMT2, EIF4B, NSD1, TMPO, ATM, SLC16A1, LAMA1, SEPTIN10,
ITCH, TNFRSF17, LMAN1, HS2ST1, NEMP1, PIP5K1A, ERBIN, TBL1XR1, AP1S2, NUP155, WWP1, RAD21, TRIP12, TARS1, PRKDC, NUP205, STAG1, PABPC4, GTF3C4, HNRNPU, DHX15, PANK3, DEPDC1, TASOR, G3BP1
